Gene list: enlargement
Species: Homo sapiens
Database: Harmonizome dataset GeneRIF Biological Term Annotations
Set type: biological term
Association: gene-biological term associations from literature-supported statements describing functions of genes
Measurement: association by literature curation

Genes (49):
ADH1B ALOX12B APP AQP1 B2M CD8A CDKN2A CIDEC COMT CST3 CYP1B1 DNM3 DYSF F7 FBN1 FIGN HIF1A HMGB1 IGSF1 KLRC1 KLRD1 LIFR MAPK9 MAPT MCPH1
MMP1 MMP9 MUC16 NCAM1 NR0B1 NRG1 PGF PROP1 PTGDR2 PTGS2 RAB5A RASA1 RELN RORA SERPIND1 SIX1 SLC26A4 SMAD4 SRD5A2 SREBF1 SYNJ1 TFAP2B VEGFA WASF2
